Histone-lysine N-methyltransferase (HLNM)
Therapeutic Target Database, clinical trial target

Gene: DOT1L
Synonyms: Lysine N-methyltransferase 4; KMT4; KIAA1814; Histone-lysine N-methyltransferase, H3 lysine-79 specific; Histone H3-K79 methyltransferase; H3-K79-HMTase; DOT1-like protein
Class: Methyltransferase
EC number: EC 2.1.1.43
Function: Histone methyltransferase. Methylates 'Lys-79' of histone H3. Nucleosomes are preferred as substrate compared to free histones. Binds to DNA.

Drugs by highest clinical status
Phase 1/2: EPZ-5676 (modulator)
Investigative: EPZ-004777 (inhibitor); bromo-deaza-SAH (inhibitor); SGC0946 (inhibitor)
